Conus achatinus: curated Gene Ontology annotations
Source: UniProt-GOA
Evidence codes: EXP inferred from experiment

extracellular region (cellular component, GO:0005576)
- P0CH24 (Conopeptide-Ac1): located in, EXP PMID:32111068
